Organism: Bos taurus
Source: Gene Ontology annotations
Aspect: biological process
Evidence codes: IBA biological aspect of ancestor; IEA electronic annotation

Genes annotated directly (4):
- VSIG1 (V-set and immunoglobulin domain containing 1): involved in, IEA; IBA
- TFF2 (trefoil factor 2): involved in, IBA
- TFF1 (trefoil factor 1): involved in, IBA
- TFF3 (trefoil factor 3): involved in, IBA

Genes annotated directly: involved in, IEA (5):
- HTR4 (5-hydroxytryptamine receptor 4)
- NOD2 (nucleotide binding oligomerization domain containing 2)
- PBLD (phenazine biosynthesis like protein domain containing)
- STRAP (serine/threonine kinase receptor associated protein)
- TLR9 (toll like receptor 9)

Further genes annotated to more specific terms (4):
- HSPB1 (heat shock protein family B (small) member 1)
- IL10RA (interleukin 10 receptor subunit alpha)
- IL17A (interleukin 17A)
- INAVA (innate immunity activator)

GO term: maintenance of gastrointestinal epithelium
Protection of epithelial surfaces of the gastrointestinal tract from proteolytic and caustic digestive agents.
Identifier: GO:0030277
Parent terms: is a epithelial structure maintenance; is a digestive system process
Child terms with annotated genes: intestinal epithelial structure maintenance (4)
